gray platelet syndrome
Homo sapiens, Alliance of Genome Resources disease annotations

A blood platelet disease characterized by selective deficiency in the number and contents of platelet alpha-granules, macrothrombocytopenia, enlarged platelets, myelofibrosis, splenomegaly, and increased bleeding time that has material basis in homozygous or compound heterozygous mutation in the NBEAL2 gene on chromosome 3p21.

Identifier: DOID:0111044
Synonyms: BDPLT4; GPS; gray platelet syndromes; grey platelet syndrome; grey platelet syndromes; platelet alpha-granule deficiency
Parent terms: is a autosomal recessive disease; is a blood platelet disease; is a syndrome; is a Inherited Blood Coagulation Disease
Evidence codes: IAGP association of genotype and phenotype; IEA electronic annotation

Associated genes (2):
- GFI1B (growth factor independent 1B transcriptional repressor): implicated, IAGP PMID:24325358
- NBEAL2 (neurobeachin like 2): implicated, IAGP | implicated via orthology, IEA based on Nbeal2 (Mmu)
